GO term: tRNA 5'-end processing
Species: Aspergillus nidulans FGSC A4
Database: Gene Ontology annotations
Description: The process in which the 5' end of a pre-tRNA molecule is converted to that of a mature tRNA.
Identifier: GO:0099116
Synonyms: tRNA 5' processing
Parent terms: is a RNA 5'-end processing; is a tRNA processing
Child terms with annotated genes: tRNA 5'-leader removal (6); mitochondrial tRNA 5'-end processing (2)
Aspect: biological process
Evidence codes: IBA biological aspect of ancestor

Genes annotated directly (1):
- ANIA_00804 (tRNA guanylyltransferase): involved in, IBA

Further genes annotated to more specific terms (7):
- ANIA_04631 (ribonuclease P subunit p20 family protein)
- ANIA_06088 (uncharacterized protein)
- ANIA_03652 (ribonuclease P protein subunit p40)
- ANIA_02437 (Rpp14/Pop5 family protein)
- ANIA_10784 (pentatricopeptide repeat protein)
- ANIA_00189 (RNase P/RNase MRP complex subunit)
- ANIA_02971 (uncharacterized protein)
